Gene list: zic1
Species: Homo sapiens
Database: Harmonizome dataset GeneRIF Biological Term Annotations
Description: Zic family member 1. This gene encodes a member of the ZIC family of C2H2-type zinc finger proteins. Members of this family are important during development. Aberrant expression of this gene is seen in medulloblastoma, a childhood brain tumor. This gene is closely linked to the gene encoding zinc finger protein of the cerebellum 4, a related family member on chromosome 3. This gene encodes a transcription factor that can bind and transactivate the apolipoprotein E gene. [provided by RefSeq, Jul 2008] (NCBI Entrez Gene Database, 7545)
Set type: biological term
Association: gene-biological term associations from literature-supported statements describing functions of genes
Measurement: association by literature curation

Genes (6):
FOXO3, ZIC1, ZIC5, ZIC4, ZIC2, KL
